Motor Neuron Atrophy
Homo sapiens, Harmonizome dataset DisGeNET Gene-Disease Associations

Wasting involving the motor neuron. (Human Phenotype Ontology, HP_0007373)

Link: https://www.disgenet.org/browser/0/1/0/C4024896
Set type: disease
Association: gene-disease associations curated from genetic association studies
Measurement: genetic association by data aggregation from genome-wide association and other genetic association studies

Genes (133):
TFG ALS2 ASAH1 MAPT AR SMN1 TUSC2 KLC1 CCL2 EXOSC3 TP53 ENDOU SYNCRIP SLC16A1 MLKL SLC17A6 DCTN1 PRNP DDX3X CNGA3 TPTEP2-CSNK1E SERPINF1 FUS CNTF GRN
S100A10 HTRA2 IGFALS SETX HIF1A GTF2H1 PFN1 DDX20 EPHA4 RAE1 NUP62 EXOSC6 VCP HACD1 F2R NOP56 MAP4K4 KHDRBS1 RBM28 OPTN PLA1A VPS54 SLC1A2 TARDBP VAPB
CCDC88A C9orf72 BRD4 NAIP DYNC1H1 KCNK3 PNPLA6 DECR1 CSNK1E PRPH BICD2 EEF1A2 HNRNPA1 CDK5 NSFL1C GPNMB HMOX1 IGHMBP2 CST3 BCL2 MDM2 CHODL TMEM41B GARS1 CYP7B1
IGF1 KIF1A MYOG ZNF106 ATP7A VEGFA ERBB4 LNPEP NEFL MCM3AP ACTB SPP1 CNR2 STMN1 SARM1 SIRT1 FIG4 GDNF AQP4 SERPINB6 PIK3CD CAP1 DCTN4 SOD1 PAWR
EEF1A1 CXCR4 LRSAM1 SNURF SMN2 APEX1 ATXN1 CHIT1 AGTPBP1 CLN8 NES PPIA PIK3CB DERL1 SPG11 NFE2L2 PIK3CA GSK3B KEAP1 PSAP SORBS1 SQSTM1 ELP3 PIK3CG BSCL2
MDM4 VEGFB ERLIN2 SNRPN MTHFR NEFH IMMT GABPA
